Robo4 and VEGF Signaling Pathways Crosstalk
Homo sapiens, miEAA, miRPathDB WikiPathways mature

microRNAs (15):
hsa-miR-101-3p hsa-miR-101-5p hsa-miR-16-1-3p hsa-miR-199a-3p hsa-miR-200b-3p hsa-miR-200c-3p hsa-miR-203a-3p hsa-miR-205-5p hsa-miR-296-5p hsa-miR-361-5p hsa-miR-369-3p hsa-miR-374b-5p hsa-miR-5692b hsa-miR-5692c hsa-miR-576-5p
